otolith mineralization (GO:0045299)
Mus musculus, miEAA, GO Annotations indirect mature

microRNAs (33):
mmu-let-7a-5p, mmu-let-7b-5p, mmu-let-7c-5p, mmu-let-7d-5p, mmu-let-7e-5p, mmu-let-7f-5p, mmu-let-7g-5p, mmu-let-7i-5p, mmu-miR-181a-5p, mmu-miR-185-5p, mmu-miR-1897-3p, mmu-miR-1897-5p, mmu-miR-190a-5p, mmu-miR-1961, mmu-miR-19b-3p, mmu-miR-301b-3p, mmu-miR-3057-5p, mmu-miR-3064-3p, mmu-miR-3065-5p, mmu-miR-344d-3p, mmu-miR-344e-3p, mmu-miR-3473a, mmu-miR-3473c, mmu-miR-369-3p, mmu-miR-374b-5p,
mmu-miR-410-3p, mmu-miR-501-5p, mmu-miR-669b-5p, mmu-miR-687, mmu-miR-702-3p, mmu-miR-7b-5p, mmu-miR-882, mmu-miR-98-5p
